Set: SOX9
Species: Homo sapiens
Database: Harmonizome dataset MotifMap Predicted Transcription Factor Targets
Description: SRY (sex determining region Y)-box 9. The protein encoded by this gene recognizes the sequence CCTTGAG along with other members of the HMG-box class DNA-binding proteins. It acts during chondrocyte differentiation and, with steroidogenic factor 1, regulates transcription of the anti-Muellerian hormone (AMH) gene. Deficiencies lead to the skeletal malformation syndrome campomelic dysplasia, frequently with sex reversal. [provided by RefSeq, Jul 2008] (NCBI Entrez Gene Database, 6662)
Set type: transcription factor
Association: target gene-transcription factor associations predicted using known transcription factor binding site motifs
Measurement: association by computational motif search

Genes (115):
ACAD8, ADAMTS19, ARID5B, ATP2B4, AURKA, BDP1, BICD1, CCDC13-AS1, CD3D, CDK14, CDK8, CFAP91, CHD2, CLK3, CNTN5, CXADR, CYP4B1, CYTH2, DAB1, DMTN, DNAH8, DPF3, DRD2, DTX1, ETV3,
EZH2, FIP1L1, FOXM1, GGNBP2, GJD2, GLA, GON4L, GPHB5, HARS2, HCN3, HMCN1, HOXA11, HOXD3, IGSF21, INSC, INSM1, KIDINS220, KIF26A, KIF26B, KIF5C, KMT2B, KRTAP11-1, LHX8, LINC00327, LINC00548,
LOC728730, LRRC7, MAN1A1, MBIP, MINAR2, MIR2110, MIR3123, MIR4794, MIR611, MLLT11, MON2, MPZL1, MTTP, MYBL1, MYO1B, NASP, NAV1, NGFR, NHS, NMRAL1, PBX1, PDGFRA, PGBP, PHC1, PLB1,
PLP1, PLPPR1, PRAG1, PREX2, PRKCQ-AS1, PRR9, RALGAPB, RBBP6, SAMD8, SASH1, SCD, SEC14L3, SERPINB7, SESN3, SF3B4, SLC36A1, SLC39A14, SLCO2B1, SMARCA5, SNORD50B, SOBP, SPINT1, SPTAN1, SYNPO2L, TBC1D14,
TEX38, TFAP2A, TNS1, TTLL4, TUSC2, TZMP1, UBN2, VLDLR, VWA5B2, ZKSCAN7, ZNF142, ZNF292, ZNF609, ZNF711, ZSCAN2
